# endometriosis of pelvic peritoneum

Organism: Rattus norvegicus
Source: Alliance of Genome Resources disease annotations
Evidence codes: IEA electronic annotation

A female reproductive system disease characterized by the growth of endometrial tissue that is located in the pelvic peritoneum.

Associated genes (1):
- Cd68 (Cd68 molecule): marker via orthology, IEA based on CD68 (Hsa)

Identifier: DOID:11429
Parent terms: is a endometriosis
